Organism: Mus musculus
Source: miEAA, NPInter precursor

microRNAs (4):
- mmu-mir-125a
- mmu-mir-125b-1
- mmu-mir-208b
- mmu-mir-374b

microRNA set: NONMMUG014065
